# vulD

Organism: Pristionchus pacificus
Source: WormBase anatomy annotations

adult vulval toroid cell, D, formed by fusion of precursors of lineage names P5.ppp and P7.paa.

Genes expressed here (1):
- Ppa-obi-1: WBPaper00045871

Identifier: WBbt:0006766
Parent terms: is a vulval cell; is a syncytium
